Organism: Homo sapiens
Source: miEAA, miRPathDB GO Cellular component mature

microRNAs (9):
hsa-miR-1-3p, hsa-miR-34a-5p, hsa-miR-145-5p, hsa-miR-4787-5p, hsa-miR-4641, hsa-miR-205-5p, hsa-miR-133a-3p, hsa-miR-125b-1-3p, hsa-miR-199a-5p

microRNA set: basolateral plasma membrane
